Organism: Homo sapiens
Source: Human Phenotype Ontology gene annotations

Genes with this phenotype in their diseases (33):
- SALL4 (spalt like transcription factor 4): Duane retraction syndrome (ORPHA:233, occasional)
- WRAP53 (WD repeat containing antisense to TP53): Dyskeratosis congenita (ORPHA:1775, frequent)
- NHP2 (NHP2 ribonucleoprotein): Dyskeratosis congenita (ORPHA:1775, frequent)
- GRIP1 (glutamate receptor interacting protein 1): Fraser syndrome (ORPHA:2052, frequent)
- JMJD1C (jumonji domain containing 1C): 22q11.2 deletion syndrome (ORPHA:567, frequent)
- UFD1 (ubiquitin recognition factor in ER associated degradation 1): 22q11.2 deletion syndrome (ORPHA:567, frequent)
- DKC1 (dyskerin pseudouridine synthase 1): Dyskeratosis congenita (ORPHA:1775, frequent)
- TERT (telomerase reverse transcriptase): Dyskeratosis congenita (ORPHA:1775, frequent)
- ACD (ACD shelterin complex subunit and telomerase recruitment factor): Dyskeratosis congenita (ORPHA:1775, frequent)
- COMT (catechol-O-methyltransferase): 22q11.2 deletion syndrome (ORPHA:567, frequent)
- TERC (telomerase RNA component): Dyskeratosis congenita (ORPHA:1775, frequent)
- NOP10 (NOP10 ribonucleoprotein): Dyskeratosis congenita (ORPHA:1775, frequent)
- NPM1 (nucleophosmin 1): Dyskeratosis congenita (ORPHA:1775, frequent)
- FREM2 (FRAS1 related extracellular matrix 2): Fraser syndrome (ORPHA:2052, frequent)
- CHN1 (chimerin 1): Duane retraction syndrome (ORPHA:233, occasional)
- TYMS (thymidylate synthetase): Dyskeratosis congenita (ORPHA:1775, frequent)
- MAFB (MAF bZIP transcription factor B): Duane retraction syndrome (ORPHA:233, occasional)
- KDM6A (lysine demethylase 6A): Kabuki syndrome (ORPHA:2322, very rare)
- TINF2 (TERF1 interacting nuclear factor 2): Dyskeratosis congenita (ORPHA:1775, frequent)
- USB1 (U6 snRNA biogenesis phosphodiesterase 1): Dyskeratosis congenita (ORPHA:1775, frequent)
- GP1BB (glycoprotein Ib platelet subunit beta): 22q11.2 deletion syndrome (ORPHA:567, frequent)
- RREB1 (ras responsive element binding protein 1): 22q11.2 deletion syndrome (ORPHA:567, frequent)
- CTC1 (CST telomere replication complex component 1): Dyskeratosis congenita (ORPHA:1775, frequent)
- FRAS1 (Fraser extracellular matrix complex subunit 1): Fraser syndrome (ORPHA:2052, frequent)
- TBX1 (T-box transcription factor 1): 22q11.2 deletion syndrome (ORPHA:567, frequent)
- RTEL1 (regulator of telomere elongation helicase 1): Dyskeratosis congenita (ORPHA:1775, frequent)
- HOXD13 (homeobox D13): VACTERL/VATER association (ORPHA:887, occasional)
- SEC24C (SEC24 homolog C, COPII component): 22q11.2 deletion syndrome (ORPHA:567, frequent)
- HIRA (histone cell cycle regulator): 22q11.2 deletion syndrome (ORPHA:567, frequent)
- ARVCF (ARVCF delta catenin family member): 22q11.2 deletion syndrome (ORPHA:567, frequent)
- KMT2D (lysine methyltransferase 2D): Kabuki syndrome (ORPHA:2322, very rare)
- NBN (nibrin): Nijmegen breakage syndrome (ORPHA:647, very frequent)
- PARN (poly(A)-specific ribonuclease): Dyskeratosis congenita (ORPHA:1775, frequent)

Further genes annotated to more specific terms (144):
- FKBP6 (FKBP prolyl isomerase family member 6 (inactive))
- RNF43 (ring finger protein 43)
- GTF2I (general transcription factor IIi)
- COL5A1 (collagen type V alpha 1 chain)
- APC (APC regulator of Wnt signaling pathway)
- CILK1 (ciliogenesis associated kinase 1)
- TCOF1 (treacle ribosome biogenesis factor 1)
- RNU12 (RNA, U12 small nuclear)
- SLC9A3 (solute carrier family 9 member A3)
- PMS2 (PMS1 homolog 2, mismatch repair system component)
- RECQL4 (RecQ like helicase 4)
- MKKS (MKKS centrosomal shuttling protein)
- AXIN2 (axin 2)
- KRAS (KRas proto-oncogene, GTPase)
- SDHB (succinate dehydrogenase complex iron sulfur subunit B)
- SLC26A9 (solute carrier family 26 member 9)
- MSH3 (mutS homolog 3)
- POLR1C (RNA polymerase I and III subunit C)
- GTF2IRD2 (GTF2I repeat domain containing 2)
- PIGN (phosphatidylinositol glycan anchor biosynthesis class N)
- BMPR1A (bone morphogenetic protein receptor type 1A)
- TBL2 (transducin beta like 2)
- POLR1D (RNA polymerase I and III subunit D)
- CYBB (cytochrome b-245 beta chain)
- PRMT7 (protein arginine methyltransferase 7)
- MID1 (midline 1)
- ADAMTS2 (ADAM metallopeptidase with thrombospondin type 1 motif 2)
- LMNA (lamin A/C)
- SMAD4 (SMAD family member 4)
- FREM1 (FRAS1 related extracellular matrix 1)
- KCNN4 (potassium calcium-activated channel subfamily N member 4)
- GREM1 (gremlin 1, DAN family BMP antagonist)
- DOCK2 (dedicator of cytokinesis 2)
- TMEM270 (transmembrane protein 270)
- CLIP2 (CAP-Gly domain containing linker protein 2)
- RPS6KA3 (ribosomal protein S6 kinase A3)
- ADAMTSL2 (ADAMTS like 2)
- RAC2 (Rac family small GTPase 2)
- RFC2 (replication factor C subunit 2)
- COL1A1 (collagen type I alpha 1 chain)
- SPINT2 (serine peptidase inhibitor, Kunitz type 2)
- AMOTL1 (angiomotin like 1)
- JAK3 (Janus kinase 3)
- MSH2 (mutS homolog 2)
- ENG (endoglin)
- SALL1 (spalt like transcription factor 1)
- SLC11A1 (solute carrier family 11 member 1)
- NR6A1 (nuclear receptor subfamily 6 group A member 1)
- DICER1 (dicer 1, ribonuclease III)
- PIGV (phosphatidylinositol glycan anchor biosynthesis class V)
- ALK (ALK receptor tyrosine kinase)
- HFE (homeostatic iron regulator)
- DDB1 (damage specific DNA binding protein 1)
- MNX1 (motor neuron and pancreas homeobox 1)
- ZFX (zinc finger protein X-linked)
- NTHL1 (nth like DNA glycosylase 1)
- STAT3 (signal transducer and activator of transcription 3)
- INSR (insulin receptor)
- CEACAM6 (CEA cell adhesion molecule 6)
- NPAT (nuclear protein, coactivator of histone transcription)
- PMS1 (PMS1 homolog 1, mismatch repair system component)
- IGHM (immunoglobulin heavy constant mu)
- COX7B (cytochrome c oxidase subunit 7B)
- PDE11A (phosphodiesterase 11A)
- SRP68 (signal recognition particle 68)
- LTBP4 (latent transforming growth factor beta binding protein 4)
- MLH1 (mutL homolog 1)
- FCGR2A (Fc gamma receptor IIa)
- SEMA4A (semaphorin 4A)
- METTL27 (methyltransferase like 27)
- EIF4H (eukaryotic translation initiation factor 4H)
- MDM2 (MDM2 proto-oncogene)
- HMOX1 (heme oxygenase 1)
- MSH6 (mutS homolog 6)
- TNXB (tenascin XB)
- ELN (elastin)
- MED16 (mediator complex subunit 16)
- CEACAM3 (CEA cell adhesion molecule 3)
- TGFBR2 (transforming growth factor beta receptor 2)
- GTF2IRD1 (GTF2I repeat domain containing 1)
- GSTM3 (glutathione S-transferase mu 3)
- PDGFRA (platelet derived growth factor receptor alpha)
- STK11 (serine/threonine kinase 11)
- SDHA (succinate dehydrogenase complex flavoprotein subunit A)
- PTEN (phosphatase and tensin homolog)
- CLCA4 (chloride channel accessory 4)
- GCLC (glutamate-cysteine ligase catalytic subunit)
- UBR1 (ubiquitin protein ligase E3 component n-recognin 1)
- CCNQ (cyclin Q)
- POLR1B (RNA polymerase I subunit B)
- DACT1 (dishevelled binding antagonist of beta catenin 1)
- DCTN4 (dynactin subunit 4)
- CACHD1 (cache domain containing 1)
- SLC6A14 (solute carrier family 6 member 14)
- IL10RB (interleukin 10 receptor subunit beta)
- NCF1 (neutrophil cytosolic factor 1)
- CHEK2 (checkpoint kinase 2)
- TGFB1 (transforming growth factor beta 1)
- POLD1 (DNA polymerase delta 1, catalytic subunit)
- BRCA2 (BRCA2 DNA repair associated)
- MUTYH (mutY DNA glycosylase)
- EDNRA (endothelin receptor type A)
- PI4KA (phosphatidylinositol 4-kinase alpha)
- KIT (KIT proto-oncogene, receptor tyrosine kinase)
- PRKAR1A (protein kinase cAMP-dependent type I regulatory subunit alpha)
- STX1A (syntaxin 1A)
- COL5A2 (collagen type V alpha 2 chain)
- KIF7 (kinesin family member 7)
- BAZ1B (bromodomain adjacent to zinc finger domain 1B)
- RPS20 (ribosomal protein S20)
- VANGL1 (VANGL planar cell polarity protein 1)
- ITGB2 (integrin subunit beta 2)
- MYH11 (myosin heavy chain 11)
- RAD51C (RAD51 paralog C)
- CDKN2A (cyclin dependent kinase inhibitor 2A)
- BUD23 (BUD23 rRNA methyltransferase and ribosome maturation factor)
- SDHC (succinate dehydrogenase complex subunit C)
- LIMK1 (LIM domain kinase 1)
- DYM (dymeclin)
- SERPINA1 (serpin family A member 1)
- CCBE1 (collagen and calcium binding EGF domains 1)
- MLXIPL (MLX interacting protein like)
- NAA10 (N-alpha-acetyltransferase 10, NatA catalytic subunit)
- HCCS (holocytochrome c synthase)
- CDK8 (cyclin dependent kinase 8)
- NDUFB11 (NADH:ubiquinone oxidoreductase subunit B11)
- TP53 (tumor protein p53)
- DNAJC30 (DnaJ heat shock protein family (Hsp40) member C30)
- TTC7A (tetratricopeptide repeat domain 7A)
- EPCAM (epithelial cell adhesion molecule)
- PIK3CA (phosphatidylinositol-4,5-bisphosphate 3-kinase catalytic subunit alpha)
- TCTN3 (tectonic family member 3)
- ATM (ATM serine/threonine kinase)
- NCF2 (neutrophil cytosolic factor 2)
- LONP1 (lon peptidase 1, mitochondrial)
- EFEMP1 (EGF-like fibulin extracellular matrix protein 1)
- CFTR (CF transmembrane conductance regulator)
- POLE (DNA polymerase epsilon, catalytic subunit)
- CYBA (cytochrome b-245 alpha chain)
- BCOR (BCL6 corepressor)
- MIF (macrophage migration inhibitory factor)
- VPS37D (VPS37D subunit of ESCRT-I)
- KEAP1 (kelch like ECH associated protein 1)
- OTUD5 (OTU deubiquitinase 5)

Phenotype: Anorectal anomaly
An abnormality of the anus or rectum.
Identifier: HP:0012732
Parent terms: is a Abnormal gastrointestinal tract morphology
Child terms with annotated genes: Abnormal rectum morphology (146)
